Compound: Lorediplon
Species: Homo sapiens
Database: Probes & Drugs

Targets (16):
- GABRA1 (gamma-aminobutyric acid type A receptor subunit alpha1): positive allosteric modulator; drug target
- GABRA2 (gamma-aminobutyric acid type A receptor subunit alpha2): positive allosteric modulator; drug target
- GABRA3 (gamma-aminobutyric acid type A receptor subunit alpha3): positive allosteric modulator; drug target
- GABRA4 (gamma-aminobutyric acid type A receptor subunit alpha4): positive allosteric modulator; drug target
- GABRA5 (gamma-aminobutyric acid type A receptor subunit alpha5): positive allosteric modulator; drug target
- GABRA6 (gamma-aminobutyric acid type A receptor subunit alpha6): positive allosteric modulator; drug target
- GABRB1 (gamma-aminobutyric acid type A receptor subunit beta1): positive allosteric modulator; drug target
- GABRB2 (gamma-aminobutyric acid type A receptor subunit beta2): positive allosteric modulator; drug target
- GABRB3 (gamma-aminobutyric acid type A receptor subunit beta3): positive allosteric modulator; drug target
- GABRD (gamma-aminobutyric acid type A receptor subunit delta): positive allosteric modulator; drug target
- GABRE (gamma-aminobutyric acid type A receptor subunit epsilon): positive allosteric modulator; drug target
- GABRG1 (gamma-aminobutyric acid type A receptor subunit gamma1): positive allosteric modulator; drug target
- GABRG2 (gamma-aminobutyric acid type A receptor subunit gamma2): positive allosteric modulator; drug target
- GABRG3 (gamma-aminobutyric acid type A receptor subunit gamma3): positive allosteric modulator; drug target
- GABRP (gamma-aminobutyric acid type A receptor subunit pi): positive allosteric modulator; drug target
- GABRQ (gamma-aminobutyric acid type A receptor subunit theta): positive allosteric modulator; drug target
